# Lens Vacuoles MP:0011697

Organism: Mus musculus
Source: Enrichr library MGI Mammalian Phenotype Level 4 2024
Set type: genes associated with a phenotype
Resource: http://www.informatics.jax.org/

Genes (17):
- Adam17 (a disintegrin and metallopeptidase domain 17)
- Bcar3 (breast cancer anti-estrogen resistance 3)
- Cdkn1c (cyclin dependent kinase inhibitor 1C)
- Col4a1 (collagen, type IV, alpha 1)
- Col4a2 (collagen, type IV, alpha 2)
- Cryaa (crystallin, alpha A)
- Cryga (crystallin, gamma A)
- Crygd (crystallin, gamma D)
- Ercc2 (excision repair cross-complementing rodent repair deficiency, complementation group 2)
- Foxe3 (forkhead box E3)
- Gja8 (gap junction protein, alpha 8)
- Gpr161 (G protein-coupled receptor 161)
- Lim2 (lens intrinsic membrane protein 2)
- Mip (major intrinsic protein of lens fiber)
- Mitf (melanogenesis associated transcription factor)
- Nhs (NHS actin remodeling regulator)
- Prrc2b (proline-rich coiled-coil 2B)
